ICAM3
Homo sapiens, Harmonizome dataset Pathway Commons Protein-Protein Interactions

intercellular adhesion molecule 3. The protein encoded by this gene is a member of the intercellular adhesion molecule (ICAM) family. All ICAM proteins are type I transmembrane glycoproteins, contain 2-9 immunoglobulin-like C2-type domains, and bind to the leukocyte adhesion LFA-1 protein. This protein is constitutively and abundantly expressed by all leucocytes and may be the most important ligand for LFA-1 in the initiation of the immune response. It functions not only as an adhesion molecule, but also as a potent signalling molecule. [provided by RefSeq, Jul 2008] (NCBI Entrez Gene Database, 3385)

Link: http://www.ncbi.nlm.nih.gov/gene/3385
Set type: interacting protein
Association: protein-protein associations from low-throughput or high-throughput protein-protein interaction data
Measurement: association by data aggregation

Genes (11):
- MSN (moesin)
- ITGAL (integrin subunit alpha L)
- ITGAD (integrin subunit alpha D)
- APP (amyloid beta precursor protein)
- CD209 (CD209 molecule)
- CLEC4M (C-type lectin domain family 4 member M)
- PRKCQ (protein kinase C theta)
- ZBTB16 (zinc finger and BTB domain containing 16)
- ACTB (actin beta)
- ITGB2 (integrin subunit beta 2)
- EZR (ezrin)
